GO term: axonogenesis
Species: Xenopus laevis
Database: Gene Ontology annotations
Description: De novo generation of a long process of a neuron, including the terminal branched region. Refers to the morphogenesis or creation of shape or form of the developing axon, which carries efferent (outgoing) action potentials from the cell body towards target cells.
Identifier: GO:0007409
Synonyms: axon morphogenesis; neuron long process generation
Parent terms: is a neuron projection morphogenesis; part of cell morphogenesis involved in neuron differentiation; part of axon development
Child terms with annotated genes: axon guidance (18); axon target recognition (1); central nervous system neuron axonogenesis (1); collateral sprouting (1); axon extension (1)
Aspect: biological process
Evidence codes: IEA electronic annotation; ISS sequence or structural similarity

Genes annotated directly (2):
- app.L (amyloid beta precursor protein L homeolog): acts upstream of or within, ISS
- ctnna2.L (catenin alpha 2 L homeolog): acts upstream of or within, ISS

Genes annotated directly: acts upstream of or within, IEA (4):
spast.S, dcc.L, dcc.S, spast.L

Further genes annotated to more specific terms (20):
- ephb1.S (EPH receptor B1 S homeolog)
- nrp2.S (neuropilin 2 S homeolog)
- slit2.S (slit guidance ligand 2 S homeolog)
- rara.S (retinoic acid receptor alpha S homeolog)
- lhx9.S (LIM homeobox 9 S homeolog)
- plxna4.S (plexin A4 S homeolog)
- nrp1.L (neuropilin 1 L homeolog)
- sema3a.L (semaphorin 3A L homeolog)
- pak1.S (p21 protein (Cdc42/Rac)-activated kinase 1 S homeolog)
- sema3a.S (semaphorin 3A S homeolog)
- rab5a.L (RAB5A, member RAS oncogene family L homeolog)
- plxna3.L (plexin A3 L homeolog)
- draxin.L (dorsal inhibitory axon guidance protein L homeolog)
- robo1.L (roundabout guidance receptor 1 L homeolog)
- foxb1.S (forkhead box B1 S homeolog)
- robo1.S (roundabout guidance receptor 1 S homeolog)
- nrp2.L (neuropilin 2 L homeolog)
- plxna4.L (plexin A4 L homeolog)
- draxin.S (dorsal inhibitory axon guidance protein S homeolog)
- lhx1.L (LIM homeobox 1 L homeolog)
